Organism: Mus musculus (genes given as human orthologs)
Source: Harmonizome dataset BioGPS Mouse Cell Type and Tissue Gene Expression Profiles
Set type: cell type or tissue
Association: gene-cell type or tissue associations by differential expression of gene across cell types and tissues
Measurement: gene expression by microarray

High expression (1512):
CFI, SLC17A2, MTARC1, IGSF9B, AGXT, SHANK2, UOX, CPN2, CPN1, BHMT, KYAT3, PAQR9, PBLD, ORM2, GCHFR, GCGR, GNMT, F13B, INCA1, SDS, ETFRF1, AGAP3, LRRC3, MLXIPL, CYP3A5,
MAT1A, FGB, C8A, C8B, CHRNA7, GATD3, AADAC, RNF125, SEC14L2, SERPINA3, SERPINA6, TAT, URAD, STUM, CLEC4G, APOC4, APOC3, APOC1, ARG1, SLC6A13, HMGCS2, HPX, UGT2B17, IGFALS, F12,
GUCY2GP, HOGA1, GCH1, EVA1A, VNN3P, PXMP2, AQP9, ETNPPL, OTC, TM7SF2, COL18A1, F10, IGFBP1, CYP2R1, CYP8B1, PCTP, LCN6, ACOX2, BDH1, APOF, APOB, APOM, APOH, HGFAC, SERPIND1,
ONECUT2, ONECUT1, SCLY, DNAJC22, OR4D11, KMO, IL1RAP, SLC27A5, RGN, MST1, GLTPD2, SHLD2, ASL, NIPSNAP1, MAVS, CYP7B1, PM20D1, AMDHD1, SLC19A2, ANGPTL3, AHSG, OR8K3, SERPINC1, NLRP12, HACL1,
APOA5, TEDC2, RDH16, RBP4, HRG, SLC38A4, UPP2, TDO2, ABCA6, ITIH1, ITIH2, ITIH4, CYP7A1, GYS2, ASGR1, ASGR2, ADH4, DIO1, BHMT2, C1R, TFR2, KYNU, F2, F9, A1BG,
TTPA, KLKB1, CPB2, CRP, AOX1, BCHE, SERPINF2, FTCD, ETNK2, RPUSD3, F7, BAAT, SARDH, GCKR, SHPK, NAGS, GULOP, ASPG, DPYD, HSD3B7, HSD3B2, NUDT7, EPHX2, APOA2, GJB1,
SLC25A47, AZGP1, PZP, UPB1, TTC39C, HGD, TMT1B, PRODH2, FOXA3, GFRA1, FGL1, AKR1C4, CYP2E1, DMGDH, MOCS1, ASPDH, RHOF, AGMAT, SERPINA10, SERPINA11, RCL1, KNG1, ATP11C, SLC26A1, PEMT,
COLEC10, COLEC11, IYD, GLS2, EGFR, VTN, POLA2, ALB, INHBC, ABCC6, IFNA8, RNF13, GGCX, QPRT, CFHR1, SLCO1B3, TPRKB, HNF4A, MBL2, KLHL35, HAAO, CES1, CES3, LIPC, ACOT4,
SLC35D2, APCS, SLC25A19, SLC25A15, LCAT, AMBP, CTH, UGT2A3, IDO2, NR1I3, UROC1, FARP2, OR2A12, FAH, HEBP1, LECT2, SLC10A1, NR0B2, PGLYRP2, SAA4, C9, C2, C6, OPN5, VWCE,
HAL, ABCB11, SYT12, SLC22A1, F5, VSIG4, UGT2B7, SERPINA1, SERPINA7, GC, SHROOM4, CYP4F8, CYP4F3, GCK, PROZ, PROC, MASP2, KLB, TMPRSS6, CYP2C8, LPIN2, NAT8B, ELOVL2, SEMA4G, TKFC,
C2orf72, PLG, HAO1, CPS1, CES4A, SELENOO, CFB, VWA8, CD302, ACSM1, ACOT1, GSTP1, ACAD11, ORM1, OR9G4, PRR16, SRR, PNPLA7, CBS, LONP2, ALDH8A1, PCK1, C5orf52, SEPHS2, ALDH4A1,
GLO1, GSTT1, OAF, GPT, N4BP2L1, SEC24A, DPF1, RXRA, CYP27A1, RAB43, PROX1, AGT, HMGCL, ABCA8, MLYCD, KCNK15, ABCB4, GSTA3, ADAMTS16, SC5D, CCS, NR1H3, DECR2, H6PD, MASP1,
CIB3, NR1H4, ADK, GCDH, ACAA1, PKLR, HPN, GPLD1, WBP1L, PAFAH2, SLC35E2B, SIGMAR1, PCYT2, PNPO, DNAH17, CYP2U1, SIRT3, ALDH1L1, LOC101928991, ECI2, ABCD3, DDT, CTDSP1, PEX6, NIT2,
GLUD1, KYAT1, C4B, PRRG4, TSPAN31, F11, ACAT1, AHCY, TXNRD2, LHPP, ERRFI1, HSD17B2, CAT, EBP, ASS1, BFAR, SAMD3, CROT, SLC31A1, HFE, SLC25A25, HP, ACBD5, PON1, SLC25A13,
PHYHD1, FAABTP, GLYCTK, NAA60, ABHD14B, MSRA, HAGH, GPR143, TBCEL, PEX5, ABCC3, ACOX1, ZDHHC9, DCAF11, UGT1A3, GRHPR, CA5B, RPL10A, GSTK1, MRPL14, TLE1, RNF207, IAH1, SCP2, PYGL,
CHUK, SULT1A1, GLRA4, HIBADH, PEX11A, DLG2, CLEC14A, P2RX7, AFG3L1P, RIDA, PRKD3, HSD17B8, OSGIN1, LOXL3, PFDN1, DHRS4, GPT2, ALDH5A1, PANK1, ALAD, C1S, COASY, BCKDHA, CYP4V2, ELP1,
DPAGT1, TYMP, SUCNR1, GAMT, SHMT1, ITIH3, PSEN2, SUOX, COMTD1, FAM227A, MFSD2A, RNF144B, PEX16, OR10Q1, CLTC, STS, SDR42E1, PCSK9, PGLS, NAT8, TRIM7, PAH, AKR7A2, NR5A2, PLA2G12B,
HS6ST1, FCRLB, ACSBG2, AADAT, RMDN2, SEC14L4, THNSL2, SLC6A12, SLC47A1, FBP1, UGT2B10, CYP1A2, SMIM23, UBQLNL, RRP7A, ABCG8, KLHDC9, STAB2, UGT3A2, UGT3A1, ACSM3, SLC30A10, TMEM86B, NAPRT, BANF2,
SGK2, APOA1, SEC16B, GALT, TPH2, EXOC4, SLC22A7, GSTT2, SPPL2C, PIPOX, RNF139, ZFAND4, SLC39A14, ACOT12, GNPNAT1, SLC37A4, G6PC1, SREBF1, SPP2, TPMT, PRODH, ABCG5, CYP4F12, FGFR4, HYKK,
TFPI2, CSTL1, MTTP, EHHADH, GSTM4, CYP4A11, PCBD1, OR2S2, TM4SF4, OR4K15, FABP1, CDH6, SLC60A2, ABCC2, HABP2, P2RY4, SLC67A1, TM6SF2, AKR1D1, SLC22A25, NR1I2, CYP3A7, UGT2B28, FGGY, CLDN22,
SAA2, MAGIX, TTR, SLC1A2, LEAP2, SLC2A2, FMO5, ALDOB, CRYZ, TAF6L, TRPC1, GCAT, PARL, ZPBP, LHX5, HHEX, SHMT2, ATP6V1E1, SLC16A10, SLC16A2, ABHD11, NPAS2, NOTUM, TUSC3, PPP1R3B,
INHBE, OPLAH, FAM170A, IGF1, DNAJB9, OTOS, MAOB, ORMDL2, GSTZ1, CMTM8, TRAM1L1, BPIFA3, FOXL2, RFTN1, EIF4EBP3, CSAD, MIA2, PDZD4, ADIPOR2, PLBD2, OR10G7, ADAM2, CYB5R5, FOXRED1, DHRS3,
HERC5, CEACAM16, OVCH2, CLDN12, LRIT1, CRYGC, GATB, CIDEB, SAR1B, TIMM9, HSD11B1, RFX3, ENTREP2, RSPO4, EMC6, CDH12, MAP2K2, HSD17B4, CERS2, HS3ST3B1, FDX1, ALAS1, FBXW9, ACSM5, PHYH,
SLC29A1, NNMT, OAT, MSGN1, GJB2, OR5B12, HYOU1, NPBWR1, RARRES2, AASS, C12orf42, CACNA1F, INSR, SLC45A1, CREB3L3, NAA80, GHSR, CLUH, SORD, BPI, DNAL1, RHOBTB1, NIPSNAP3A, GAB2, TAS1R3,
KHK, ZFP28, KLF15, CDO1, DMRTA1, KBTBD12, PTPMT1, GALNT5, KIF12, GORASP1, AMFR, DPP3, TMEM150A, EIF4EBP2, ECHDC2, CFH, OR5AR1, MAGEA10, TERB1, OCSTAMP, TTC41P, PAOX, ADH1A, SHB, LRG1,
REEP6, CEBPA, SPR, XKRX, CMBL, HYAL1, ALDH16A1, COQ10B, CHST3, DDX23, DAPK1, UBA52, RAB9A, ECM2, STEAP4, TP73, CELF5, ACAA2, TMEM61, L3HYPDH, SYNJ2, BDKRB2, ALDH9A1, PRSS21, TIPRL,
ADGRV1, OR14C36, TRMT2A, SNRNP48, SLC25A16, ARHGEF37, SERHL, IL22, SRD5A1, HDHD3, IMMP2L, VIPR1, FECH, METTL26, COX15, DNAJA3, SLC12A1, NPY4R, CD40, ARHGEF26, SLC16A12, GPR45, ABHD15, MID2, BTNL2,
ALDH1B1, ABCB6, PLA1A, ANKS4B, SSC5D, ENTPD8, CD5L, NOX4, SATL1, TCEA3, SLC27A2, ERP27, SLC7A2, CCDC169, SLC34A1, DHTKD1, ACY3, GALR1, PLK3, SLC3A1, FABP2, ADTRP, FOXA2, PON3, BTD,
PLIN5, CD1D, SLC46A1, FBXL2, AGTR1, SMOC1, GAST, CATSPERG, DEPDC7, TLCD4, SAA1, SOCS5, PRG4, SLC41A2, F8, FMO3, ELOVL3, SLC17A4, INSL5, A1CF, CEBPE, GOLT1A, ZDHHC19, SLC25A23, SELENBP1,
GDF10, ATG5, SAMD15, PTAR1, CPT1A, KCNK16, LRRTM4, PCMTD1, IFT57, ADRA1A, MSRB1, NPC1, TGDS, DBT, ZNF43, SLC39A5, CREG1, TCTN2, SELENOP, TTC21A, EPHX1, DCXR, UBE2S, GCLM, PEX26,
ZHX3, BCKDHB, STARD10, RSPH14, AP3M1, OR9A2, ST3GAL5, SLC66A2, POR, NR4A3, PARVB, ATG2A, TXNDC15, SLC25A22, MRPL41, ZNF668, PLEKHG3, ASB18, ACOT8, CCDC51, PEX7, SDC2, GJD4, UGP2, TMEM106B,
TMEM132B, SELP, ADH5, STARD4, NR2F6, PPARA, KCTD16, PCDHB6, SLC25A39, CUX2, GSTM1, IQCF4P, FREY1, CXCL12, CISD1, SCRN3, LOC152586, ETHE1, TSPAN12, FGF16, SERPINF1, FADS2, OR10X1, MGST1, PDHB,
LPIN1, ST3GAL3, MRGPRD, ATP6V1G3, CFAP43, STX19, ACP7, THEM4, HINFP, LRRIQ4, MCM10, CPPED1, HYAL2, MOXD2P, FBLN5, GINS2, SQLE, PCSK4, CALCOCO2, GCLC, IVD, GSTM2, ENDOG, FXN, RCVRN,
ERG28, GPRIN3, MLANA, KLHL15, MIMS2, GSAP, DCDC2B, RTP3, KAT2B, IL17A, LRIT2, THOC1, SLC25A20, RIBC2, COL20A1, MOB3C, ANKRD34C, JHY, FREM2, ZC3H10, MRPL27, MTHFS, ZYG11A, SCARB1, ECHDC3,
QDPR, CAPN8, CNPY4, UROD, OR11G2, NDUFAF4, GLYAT, PGLYRP4, CCDC13, ZNF658, XCR1, IDH1, PGM2, LMBRD2, SAAL1, TSGA10, TTC32, STAU1, PECR, LACTB, PMPCB, ASB1, IGFBP4, ULK1, C2orf76,
ZNF14, WDTC1, SCARB2, PEX11G, SLC23A1, CST6, DYRK1B, TMEM183A, CA8, MOS, GNE, NCKAP5L, MSR1, SCARF1, CDHR5, AQP8, LOC102723903, STBD1, CBLIF, NDUFAF6, RARRES1, CYP26A1, TMCO5A, CRYGA, LEMD1,
CRX, HSD3B1, FETUB, DNASE1L3, PRRT4, SOAT2, OR2F2, BCO2, TFF3, FMO1, PROP1, RS1, DDI2, OR4Q3, SAA3P, LZTS3, PDCD1, DPYS, SLC13A3, ADI1, ACY1, SIRT5, RGS20, LDLRAP1, NDUFAB1,
C10orf62, HES6, UBL4B, C3, TCP10L3, ARSA, ING3, BLVRB, VSIG1, CLDN18, PKD2L1, PIK3C2G, SEPSECS, TAAR6, TAOK2, ACAD8, PTPRN2, ADAMTS13, TARM1, CNGB3, SPESP1, OIT3, GPX5, GPR34, ARMC2,
FANCD2OS, SLC40A1, DGAT2, HPGDS, TMED5, NLRP2, PGRMC1, MTSS1, SQOR, FMO4, OR5H2, WHAMM, FASTKD1, TSKS, MEIOB, ARHGEF19, SGCD, GAS2, NSDHL, LGALS9, CXCL11, OR52E4, SLC17A5, MOCS2, ECI1,
HM13, DEF8, RNASE4, MGAM, MC1R, PGD, DPH1, KCNG3, TEX13B, ARRDC3, CES5A, ZNF354A, VPS52, COPG2, SPINDOC, DYDC1, CYP11B2, PAX2, GPR146, ZNF598, INMT, STPG2, PPM1K, PGM3, LIMS2,
PRM3, RNF103, TMBIM6, UBE2R2, ACTRT1, OR3A3, CTSA, CDAN1, FAT2, DEPTOR, OR11A1, CYB5B, DHCR24, OR4A5, AMMECR1L, MAN1A1, SNX21, TF, PLA2G2E, OXSM, TYSND1, RHAG, CST11, DPP4, SLC24A1,
CYB5A, SLC10A2, ZFAND2B, MMUT, ZNF846, GPR139, CLEC1B, COL12A1, SPMIP4, ACTRT3, ARMC12, MS4A15, ZNF112, ILRUN, CLCN1, ACSL1, APTX, LRAT, RAB5B, NECTIN4, OR4D6, NINJ1, TGFB1I1, LRRC49, APOE,
KISS1R, ETFBKMT, GFM2, TSGA13, EIF4E1B, EPAS1, FEV, CHP1, TMEM37, GABRR2, ZC2HC1B, RIC8A, KIF28P, BMP2, SLC25A31, KCNS3, FXYD1, GPX1, GSDME, ZSWIM9, SLC19A3, HOXC12, ACTR10, EFHB, SLC35D1,
CCDC183, ADGRG7, ZBTB33, UBAP1, DNASE2B, OSBPL1A, H4C16, MTO1, PIK3AP1, GSS, OR8J3, PRDX6, EVI5, MRS2, ZBTB20, AK3, SLCO2A1, NKPD1, FAM47E, MC4R, IHO1, CRYBB3, TRIM61, NECAB1, GPR135,
SULT1B1, BATF3, ENTHD1, VNN1, IL15RA, GHR, MAFB, CINP, OAZ3, ECSIT, CD80, DRAXIN, OR4C3, IFRD1, NRN1, COX10, SLC22A2, RPAIN, AQP11, ASTL, SPMAP2L, APOC2, CYP2C18, FITM1, PPP1R3G,
PGGHG, STK32B, CYP17A1, ZAP70, PRKAA2, OR4C13, GIMAP8, KRT24, CES2, ERAS, RILP, PANX3, MOCOS, ADGRG3, CLDN16, ZNF524, OR13C3, IL20RA, GRIFIN, C5orf47, MATN1, CLCNKA, BRAT1, ELOVL5, NOX3,
KRTAP12-1, C7orf25, PMFBP1, PRXL2C, SPATA17, IREB2, H4C11, MPO, GSTA1, LAP3, ZNF416, PPA2, DIPK2B, ZNF408, LCN8, ALDH2, GOT1L1, AIFM1, MOSPD2, PTK6, SLC38A11, ADAM30, FNDC11, ATG14, OR1N1,
GPCPD1, CCL1, LMAN1, ETAA1, OFCC1, MAMSTR, MVB12A, ITGB1BP1, C9orf43, NKAIN4, ZNF395, GLA, SSUH2, ZNF839, KRT76, TIPE1, KIAA1143, TRAP1, BMP8B, ACKR5, PSMD9, ZNF8, PDCD1LG2, LONP1, CEP295NL,
FUCA1, KLK4, ETFB, NHLRC3, AQP6, ADCK5, GPHN, OR51B4, GLRA3, TAS2R14, OR10G2, DACH2, TMEM169, TNFRSF10B, NADK, SRY, CD320, ACADVL, PMS1, DDX55, CFAP54, LHX1, DDAH1, LOC100129924, SPATA32,
SPATA22, CREM, ZNF536, ABHD6, SDC4, CD70, MEI4, SOD1, HHAT, HAO2, MRPL30, DUSP28, LMNTD1, WNT11, LAMP2, OR3A2, H2BW2, TIGD4, SLC25A46, GLB1L3, PLAAT5, TRMT10B, PTPN20, FHIP2A, ARHGAP33,
EDA, CPOX, CREBBP, NUDT19, GAREM1, SPATA45, PGR, CRH, MGMT, ENPP3, IDI1, MTHFD1, PCDHB13, ZNF583, ZNF397, C11orf24, ZC3HAV1L, MCCC2, SLAMF8, FGD6, TXNDC11, IL3, DARS2, CLEC4F, CPT2,
IRS1, C11orf86, GSG1, ACSS3, METTL5, CTNNA3, SCCPDH, OR56B1, C8orf82, C1QL2, TRMT11, BCO1, FBXO21, SLAMF7, PGPEP1L, ZNF565, GALNTL6, INSIG2, ZBTB14, GPR152, ZIM3, CDKN2C, TMEM129, GUCY2EP, PTER,
ODAPH, ZNF324, ZNF189, SIX6, HIBCH, CA3, HINT3, PDC, PCYOX1, GNAT1, COQ9, IFNA6, SHE, ABHD3, MYO1B, TMEM63B, TMED7, SLC25A42, CTSO, RWDD3, ZNF354B, DENND5B, TNFRSF25, GRPR, C1orf50,
HCRTR2, SZRD1, NEUROG2, RNF43, UVSSA, BMP1, TTC12, FBXL4, COX16, CDH8, CDH18, FAM228A, PARP14, QSOX1, DECR1, SLC35F6, ART1, LCN10, OR52I2, SCFD2, STEAP2, MYO15B, OR2AT4, OCM, GRB14,
PHAF1, ADGRB3, CRYBB2, PTP4A1, THAP1, TEX38, DQX1, EDF1, NR3C2, ARFGAP2, GPATCH3, DPY19L4, PDIA5, CHRM5, DOK7, EPHA1, MRAP, SLC13A2, HBE1, ALAS2, G0S2, PAPSS2, C1orf115, GGT6, CLDN2,
LTA, PATL2, PPP3CA, WNT8A, PID1, UQCC4, ARSJ, C1QL1, NLRP1, PDGFRL, OPALIN, CBR1, FGF10, SLIRP, LDAH, ARL5B, GTF2IRD2, TMEM38B, NMUR1, KCNC2, HGF, ARL10, KIR3DL2, PTGR2, SP5,
ASPSCR1, TOR1A, MRPS24, RAB23, GPR37, CST5, SHISA6, FKBP8, TRHDE, CLPX, LMAN2, SPZ1, CNTN5, PCSK6, ENPP7, ADGRF1, REG3A, SRGAP1, ABCB5, NDST1, UBQLN3, DNAH5, TNFSF4, CMAHP, GPR142,
OR52B6, ETFA, SERPINI1, CNTN3, AMY2A, SULT6B1, OR13G1, TMEM41A, ADAM1B, SLCO5A1, CDH16, HTR6, CLCA1, MCEE, STON2, INPP5E, RXFP2, RPL37, ASIC5, GALNT13, LRRC27, HSD17B10, NMUR2, MAFG, ADAM20,
ABCG2, UROS, USP37, OR13C8, CDKL3, PLSCR2, MPP4, ANKRD52, NECTIN3, SPPL2A, SLC25A1, CBY3, ACSS2, EIF2S1, PRDM11, DHRS1, GALM, TANK, KLRB1, LMNTD2, CEP112, AKAP3, UGT2A1, OTOR, LPCAT3,
ARHGAP26, IQCC, SYT15, TAF1, SERPINB13, TXNDC17, OR2T1, EPB42, IGFBP2, COL14A1, SENP6, TELO2, BCL2L12, S100Z, ENPEP, LURAP1L, CRPPA, DIPK1A, VAMP7, CIC, TRPM8, GSDMA, HOXB1, INSIG1, ACBD4,
SCGB3A2, FITM2, UBXN2B, IL40, CCBE1, CCER1, TNFRSF17, M1AP, PALS2, ZNF567, DEMA1, SP7

Low expression (117):
- SLC7A6 (solute carrier family 7 member 6)
- ALG10 (ALG10 alpha-1,2-glucosyltransferase)
- YLPM1 (YLP motif containing 1)
- ARHGAP31 (Rho GTPase activating protein 31)
- PEX10 (peroxisomal biogenesis factor 10)
- EP400 (E1A binding protein p400)
- DHX57 (DExH-box helicase 57)
- MDP1 (magnesium dependent phosphatase 1)
- NTPCR (nucleoside-triphosphatase, cancer-related)
- SETD1A (SET domain containing 1A, histone lysine methyltransferase)
- PLEKHG1 (pleckstrin homology and RhoGEF domain containing G1)
- CASKIN2 (CASK interacting protein 2)
- CCDC191 (coiled-coil domain containing 191)
- HAGHL (hydroxyacylglutathione hydrolase like)
- SH2D1B (SH2 domain containing 1B)
- CERS5 (ceramide synthase 5)
- KLHL8 (kelch like family member 8)
- SNX6 (sorting nexin 6)
- CDON (cell adhesion associated, oncogene regulated)
- ERAL1 (Era like 12S mitochondrial rRNA chaperone 1)
- PRMT5 (protein arginine methyltransferase 5)
- POLM (DNA polymerase mu)
- WHR1 (winged helix repair factor 1)
- ABCC1 (ATP binding cassette subfamily C member 1 (ABCC1 blood group))
- FBXO28 (F-box protein 28)
- SUN1 (Sad1 and UNC84 domain containing 1)
- CD2BP2 (CD2 cytoplasmic tail binding protein 2)
- USP48 (ubiquitin specific peptidase 48)
- MANBAL (mannosidase beta like)
- MED15 (mediator complex subunit 15)
- DCTN4 (dynactin subunit 4)
- CDC42SE1 (CDC42 small effector 1)
- NCK2 (NCK adaptor protein 2)
- MED4 (mediator complex subunit 4)
- RNF151 (ring finger protein 151)
- MTMR3 (myotubularin related protein 3)
- ANAPC4 (anaphase promoting complex subunit 4)
- PHF1 (PHD finger protein 1)
- ALDH7A1 (aldehyde dehydrogenase 7 family member A1)
- PRR14L (proline rich 14 like)
- DNAJC8 (DnaJ heat shock protein family (Hsp40) member C8)
- ZNF236 (zinc finger protein 236)
- BBS9 (Bardet-Biedl syndrome 9)
- DGCR8 (DGCR8 microprocessor complex subunit)
- RNF38 (ring finger protein 38)
- FAM185A (family with sequence similarity 185 member A)
- RALGDS (ral guanine nucleotide dissociation stimulator)
- ATF6B (activating transcription factor 6 beta)
- MAPRE1 (microtubule associated protein RP/EB family member 1)
- SLC35A4 (solute carrier family 35 member A4)
- EIF4ENIF1 (eukaryotic translation initiation factor 4E nuclear import factor 1)
- SOX14 (SRY-box transcription factor 14)
- SMG6 (SMG6 nonsense mediated mRNA decay factor)
- NIPSNAP2 (nipsnap homolog 2)
- USP36 (ubiquitin specific peptidase 36)
- STX6 (syntaxin 6)
- NCOA6 (nuclear receptor coactivator 6)
- EZH1 (enhancer of zeste 1 polycomb repressive complex 2 subunit)
- SMC3 (structural maintenance of chromosomes 3)
- INTS14 (integrator complex subunit 14)
- PRPSAP2 (phosphoribosyl pyrophosphate synthetase associated protein 2)
- HPF1 (histone PARylation factor 1)
- CDC42SE2 (CDC42 small effector 2)
- NCOA5 (nuclear receptor coactivator 5)
- LYST (lysosomal trafficking regulator)
- SNRNP40 (small nuclear ribonucleoprotein U5 subunit 40)
- AQP2 (aquaporin 2)
- OTOF (otoferlin)
- SPATA3 (spermatogenesis associated 3)
- REPS1 (RALBP1 associated Eps domain containing 1)
- PHF23 (PHD finger protein 23)
- TUBGCP5 (tubulin gamma complex component 5)
- E2F4 (E2F transcription factor 4)
- PRMT1 (protein arginine methyltransferase 1)
- RIPK1 (receptor interacting serine/threonine kinase 1)
- FUS (FUS DNA/RNA binding protein)
- WIPF1 (WAS/WASL interacting protein family member 1)
- RBM27 (RNA binding motif protein 27)
- AVP (arginine vasopressin)
- PPP1R9B (protein phosphatase 1 regulatory subunit 9B)
- PGS1 (phosphatidylglycerophosphate synthase 1)
- JUND (JunD proto-oncogene, AP-1 transcription factor subunit)
- JPT1 (Jupiter microtubule associated homolog 1)
- RNF25 (ring finger protein 25)
- MED31 (mediator complex subunit 31)
- ZFHX2 (zinc finger homeobox 2)
- RBM34 (RNA binding motif protein 34)
- SH2D2A (SH2 domain containing 2A)
- TMEM185A (transmembrane protein 185A)
- NFYA (nuclear transcription factor Y subunit alpha)
- UBR7 (ubiquitin protein ligase E3 component n-recognin 7)
- TCERG1L (transcription elongation regulator 1 like)
- SPECC1L (sperm antigen with calponin homology and coiled-coil domains 1 like)
- ANKS3 (ankyrin repeat and sterile alpha motif domain containing 3)
- SF3A3 (splicing factor 3a subunit 3)
- PADI4 (peptidyl arginine deiminase 4)
- SUMO2 (small ubiquitin like modifier 2)
- CEP95 (centrosomal protein 95)
- SCAF8 (SR-related CTD associated factor 8)
- BCKDK (branched chain keto acid dehydrogenase kinase)
- TMEM50B (transmembrane protein 50B)
- NAP1L4 (nucleosome assembly protein 1 like 4)
- REEP5 (receptor accessory protein 5)
- KCNC4 (potassium voltage-gated channel subfamily C member 4)
- EML4 (EMAP like 4)
- TUBB4B (tubulin beta 4B class IVb)
- INTS1 (integrator complex subunit 1)
- ZFP41 (ZFP41 zinc finger protein)
- GAR1 (GAR1 ribonucleoprotein)
- GOLGA2 (golgin A2)
- PPP2R2A (protein phosphatase 2 regulatory subunit Balpha)
- PINX1 (PIN2 (TERF1) interacting telomerase inhibitor 1)
- COPS7A (COP9 signalosome subunit 7A)
- SLC25A35 (solute carrier family 25 member 35)
- CDK16 (cyclin dependent kinase 16)
- GYG1 (glycogenin 1)
- CNOT10 (CCR4-NOT transcription complex subunit 10)

Set: liver
1: A large very vascular glandular organ of vertebrates that secretes bile and causes important changes in many of the substances contained in the blood (as by converting sugars into glycogen which it stores up until required and by forming urea). 2: Any of various large compound glands associated with the digestive tract of invertebrate animals and probably concerned with the secretion of digestive enzymes. (BRENDA Tissue and Enzyme Source Ontology, BTO_0000759)
